# Impaired temperature sensation

Organism: Homo sapiens
Source: DisGeNET, all sources
Class: Finding

Score 0.1 to 0.3 (8):
ABCA1, HPGD, HSPB1, NGF, NTRK1, SLCO2A1, TGM1, MFN2

UMLS: C4021222
